ZNF207 (zinc finger protein 207)
Homo sapiens, ChEA3, ReMap ChIP-seq library

Content: genes near the strongest ChIP-seq peaks of the factor, merged over experiments

Putative targets (1445):
TNFRSF13C MIR378I JUNB MIR5684 SHISA8 TNF LTA PDE4A CDC37 TMC6 PRDX2 CENPM TMC8 PTPN6 RNU7-1 LTB C12orf57 PPAN-P2RY11 PPAN ANGPTL6 SNORD105 CIRBP CCR7 MIR1181 SLC15A4
TCF7 HIC1 SNORD105B MIR3188 VEGFB P2RY11 TRIM7 CIRBP-AS1 JUND DNAJC4 FKBP2 CD74 EHD1 MIR4425 LST1 MIR212 VASP MIR6821 PIM3 IL40 MIR132 LINC02363 EGR3 TRPT1 MIDN
NUDT22 RHOF MIR6731 TRAJ32 TRAJ31 LINC01962 TRAJ33 CXXC5-AS1 MIR4530 TRAJ34 RNASEH2A TRAJ35 MKNK2 ASB2 TRAJ30 ZFP36 F12 LINC01089 TRAJ29 ATP6V1G2 TRAJ36 TRIM41 MIR4638 MIR200CHG SETD1B
TRAJ28 RHOV TRAJ37 TRAJ27 MIR200C PLEKHG2 RTN2 TRAJ38 RUNX3 TRAJ39 MIR141 TRAJ26 FAM174C MIR192 TRAJ25 PPP1R14B NR1D1 TRAJ9 TRAJ24 TRAJ40 TRAJ10 TRAJ23 TRAJ22 TRAJ21 TRAJ20
TRAJ19 TRAJ18 TRAJ17 TRAJ16 TRAJ14 TRAJ13 TRAJ12 TRAJ11 MIR194-2 TRAJ7 CXXC5 LAPTM5 TRAJ41 TRAJ42 ST6GALNAC4 TRAJ43 STUB1 NFKBIL1 TRAJ44 RHOT2 TRAJ6 TRAJ45 JMJD8 TRAJ46 MIR497HG
MIR497 MIR195 TRAJ47 ATP6V1G2-DDX39B TRAJ5 BACC1 BCL6B ZFP36L1 IER2 STX10 TRAJ4 FNBP1 TRAJ3 TRAJ2 TRAJ1 TRAC RHBDL1 TNFRSF8 KDM6B LINC02288 UBC TRAJ48 SNHG32 WDR90 LINC02332
SNORD48 PPM1N MIR5188 GRK6 RNASEK-C17orf49 HSPA1B MIR4738 TRAJ49 MIR194-2HG RNASEK UNK ALOX12-AS1 BORCS6 FGR SNORD52 ST6GALNAC6 WDR24 TRAJ50 MIR7846 TNFRSF1B TNFSF9 VAMP2 RNA5SP383 IRF9 ATP5F1D
LINC01816 TMEM107 SNORD118 H3-3B SCARNA12 PER1 MIR4462 PLCB3 MIR4647 EIF3G PSME2 TUBB SLC35B2 DUSP5 MIR33A CCDC197 PFN3 GALK1 OVCA2 RNF31 VPS18 RAC2 ARID3A IRF4 MIR4420
TRAJ52 MIR5196 FLOT1 LINC02255 IER3-AS1 MDC1 ERCC1 NCR3 MALAT1 MRPL4 PIP5KL1 MIR7703 IER3 KLHDC7B IQCN SSH1 MSL1 HSP90AB1 CCDC106 DENND3 MIR6881 MIR6075 RN7SL28P PLXNB2 DAO
LINC02574 CCDC85B FBXL16 CSK TMSB4X FIBP EMC9 SHFL U2AF2 REC8 DDX39B TM7SF2 DDX39B-AS1 PHB2 CBARP TLCD1 KISS1R GPR107 EMG1 TMEM88 TRAJ53 FFAR1 METRN SLAMF1 NEAT1
LINC00528 SLC16A3 MIR6737 TBL3 CIMAP1B MIR6787 NEK8 SLC16A13 MIR4513 AP3D1 TRAJ54 DOT1L DPM2 PIK3CD-AS1 RNF151 ANTKMT IRF2BPL TYMP CRTC2 CREB3L4 TRAF1 ICAM1 SNORA78 SNHG9 RPS2
EIF1 NOXO1 GFER MRPL28 SNORD4B SNORD42A SLC39A1 COASY TBC1D24 PIK3CD SOX18 TCEA2 NFKBIE SNORD84 SNORD4A VMA22 BID ZNF581 IMP4 ZNHIT2 PGAP6 MIR6750 WDR46 MIR6834 PFDN6
H3C6 ZNF580 CYB5D1 HSPA1A SNORA64 SNORA80C PRR7 LBHD1 RGL2 H2AC8 UQCC3 PIK3R5 RNU6-777P H2BC8 HSPA1L CD79A NOXA1 EXD3 MIR548H2 MIR4736 KRTCAP2 TRIM46 SNORA10 MIR6873 ENTREP3
SNORD42B PSME1 UBXN1 SYNGR3 DNMT1 S1PR2 ATN1 NACC1 MIR142 NTN3 FOSL1 ZNF771 WNT10A NDUFV1 CDC42BPG NDUFV1-DT FOSB CBFA2T3 SLCO4A1 MUC1 ENTPD8 IFI30 DCTPP1 TRMT1 RALGDS
MLX RPL23A MIR4322 BHLHE40-AS1 SH2B3 H1-3 PRR7-AS1 PTPN18 HSD17B1 AURKB GCSAM TRAF4 SNORA57 SCO2 MIR92B CSKMT C11orf98 CLIC1 R3HDM4 H4C6 FERMT3 SOCS1 MSH5 TRAJ56 KMT2B
CTSW MSH5-SAPCD1 GPR137 MCRIP2 TSPOAP1 LINC01629 RN7SL353P CCR6 KLHL6-AS1 GPX4 RMI2 MZF1-AS1 GADD45B ARHGEF1 UBE2M GBA1 ANXA2R IER5 MAP3K11 RAB34 BHLHE40 THEMIS2 PCNX3 DUSP4 RNU6-927P
SNORD96A METTL26 TRAJ57 PCBP1-AS1 SPN MIR6797 DDIT4-AS1 LINC01627 IPO4 SNORD95 H3C12 H2AC17 MDC1-AS1 MRPL49 AHNAK GSTP1 H2BC17 IZUMO4 MIR23A JSRP1 NDUFB10 OAZ1 MIR27A CHMP2A MIR24-2
MZF1 POLR2E FAU DDIT4 HAGHL H4C7 CCDC78 STIM1 PFN1 H3C11 TMBIM1 CETP MED29 CD27 B3GALT4 H4C13 MOB3A MIR7114 CD48 EFNA2 MIR4645 SCAMP3 PAF1 ENO3 MIR6883
TRIP10 LINC01775 GPR108 TSPOAP1-AS1 H3C7 SPHK2 TRAJ58 RPL18 C20orf204 MIR4687 PPM1M KCNK7 RASSF1-AS1 PAGR1 FFAR3 TUSC2 MIR6791 FITM1 MIR6782 JTB MIR567 DUSP2 ADO LSM2 H2BC9
PRRT2 CD27-AS1 TAPBPL PRM1 DDAH2 PTMA TIFA AKNA MVP LINGO3 PCGF1 ACTB TAPBP TNP2 ALPK1 MIR4690 SIPA1 PEAK3 EFEMP2 IL10 LINC00324 MOGS MIR339 ARID5A MIR6749
RASSF1 ZNF775 TAF6 CNPY4 MBLAC1 ZMYND10-AS1 MILIP LBX2 FCHO1 MAFG ZC3H12D MIR4492 LBX2-AS1 EHBP1L1 MIR6747 TRAJ59 DNASE1L3 PRM3 TYK2 MTX1 KLF16 THBS3 H4C5 RPL3L TRPV2
LIMD2 TMEM151B LINC01585 SEPTIN1 MEF2D UBALD2 H1-5 NLRC5 P2RY8 PRM2 DENND2D MIR4750 GM2A EGOT HYAL2 RNH1 RPS16 HMBS TUBA4B SACK1E CATSPERH VPS51 GID8 DIDO1 FMNL1
H2AX MRPL53 WBP1 HSF4 NOL3 TM9SF1 NAGLU INO80B INO80B-WBP1 DENND4B MIR6768 SUPT5H COTL1 MIR6807 LMNB2 NUMB SLAMF7 USP3 RNU7-26P ANKRD13B SEPHS2 SYCE3 RN7SL356P TWF2 EEF1G
SUSD3 FNDC11 SPAG7 ASTL SRMS ANKMY1 CCDC142 TTC31 IFI6 TSPAN14 MAZ RN7SKP193 CDK5R1 TLX2 RHOG CCDC57 NRM PPP1R18 ATXN7L3 CCDC69 MIR4506 H2AC16 RNPEPL1 ACTG1 ZBTB22
TRAJ61 VPS52 TRAPPC5 RPS18 CD68 NME4 GPR55 ACKR3 UBTF TRADD CHI3L2 IL19 MIR1244-1 DPH1 CBX7 MIRLET7G MIR155 PSD2-AS1 FBXL8 SNORA67 NFKBIA RSPH1 SLC37A1 LASP1 PPP1R9B
SNORD10 SLC17A9 TUBB4B STARD13-AS TRMT61A RACK1 SCIMP FCER2 H2BC7 MPDU1 CYP11A1 H2AC7 NUDT8 ZFP36L2 SNORA48 GLB1L STK16 SLC16A11 SAMD10 LINC01126 ARFRP1 SH2D3A CALHM3 BLK H4C2
HNRNPF CARD19 ZGPAT RFTN1 MATCAP1 ACP5 RNU5D-1 KLHL6 PHF19 MIR6864 MIR661 PIK3R6 ADGRE5 CCNL2 FAM89B ICAM4 ZNF627 CLEC16A ATF4 WDR74 RNU2-2 GPR25 KLF6 ZFPL1 ELOF1
CDCA5 EIF4A1 RGS1 MIR6865 LRRN4CL SLC35E1 SNORD3J RTKN INTS5 H3C4 CARINH PRPF6 NFKB2 PTP4A3 GPR137B CREB3L2 ZMYND10 PAX5 MIR6513 GPR132 MIR623 UAP1L1 MAP3K5 TSEN34 MBOAT7
AKR1D1 ZNF512B ATP6V0C MAN1B1-DT MIR6738 MAN1B1 ZBTB32 SLC25A11 ZNF784 DEXI DUSP22 C3 SSTR3 SIRT7 RNF167 NANOS3 RPS19 EGR1 SNORD117 CDT1 SPON2 TEDC2 CNN2 ARHGAP45 NSMF
TRIM28 FBXL15 MIR6813 BAD ABCA7 PSMC3IP MTERF4 PROCA1 H3C2 GSDMD PSD ICAM5 SLC34A3 H4C1 GIT1 CTBP1-AS ERF CDKN2D AIP BBC3 RN7SL525P MIR155HG ZNRD2 ZNRD2-DT RN7SL798P
TUBB4A MCM7 RPS19BP1 CIMIP2A RN7SL649P TSSK4 HERPUD1 AP4M1 DQX1 HTRA2 IGFLR1 DBP PYCR1 CKS1B AUP1 SHC1 SNX22 KIF2C MIR4258 SSBP4 H2AC6 AMN1 BTG2 H2BC4 SORL1
IRF2BP2 RNU6-710P BTG2-DT AKT1S1 SGCA PNKP MIF4GD DENND6B KRI1 MISP3 MIR1199 MIR4505 CFLAR CD83 C2CD2L CCND2 HCST FLT3LG SPACA4 NFKBID H2AC4 HNRNPL PFKFB3 ZNF213-AS1 SYNGR2
H3C1 TMEM134 TBC1D17 CHMP4A RNF224 PTK6 PLEC CCDC9 CCND2-AS1 OGDH SNORA80B CYSRT1 AZIN1 PLA1A RNU6-2 ATP5F1B GSK3A BTBD2 CKB GLYCTK B2M PTGIR PATL2 CASC19 SOX15
TMEM259 STX5 MDP1 RPL13A SNORD12C SNORD12B SNORD12 CFL1 ABHD15 REXO1 MCEMP1 PYGO2 HRAS RN7SL2 ZNFX1 DUSP28 KLF13 SNORD59A C11orf68 MIR4489 RHOH ENO2 NEURL3 ZFAS1 MIR6088
DRAP1 VAV1 RN7SL657P RAB13 FLAD1 MIR3190 LRRC56 CYB561D2 MIR6751 WDR82 DYNLT4 PLK3 BTBD19 IL2RA ABHD17A STPG3 CIC LZTS2 NPRL2 FHOD1 UPK2 CALHM1 RNU6-949P H3C8 MAP3K14-AS1
MIR619 SMDT1 TMEM109 NXF1 PLCG2 RPL23 LAT2 LY6G6C DAXX RNF208 NFAM1 TP53I13 SNORD22 SPESP1 C19orf67 PALM3 LIME1 BCL9L DECR2 H2BC10 MRPL20 FAM53B-AS1 WFIKKN1 FSCN2 RABAC1
HYAL1 APOLD1 ORAI2 SNORD30 ZNF213 RGS19 PSENEN PIEZO1 ODC1 CDKN1B LSM4 SERTAD1 MROH6 SNORA21 CAPN10-DT SENP3-EIF4A1 OPRL1 CAPN10 APRT CASC3 RN7SL619P SUPT4H1 LINC01348 CSNK1D SNORD32A
SNORD28 EXOC3L1 SRGN CERS4 STPG3-AS1 NUAK2 GANAB MHENCR SNORD27 U2AF1L4 MIR548AC RNU6-118P SENP3 EPN1 AGRN LYL1 MIR6752 AIF1 SNORD26 RAB8A GMEB2 PIK3R2 UCKL1 TYROBP SNORD25
RN7SKP78 ADAP1 SNORD13P1 H4C8 SNHG1 RNU5F-1 CD58 REPIN1 ST3GAL2 TUBA4A MIR612 SLC3A2 PBXIP1 RNU6-850P MIR4526 HCN3 FBXL18 IFNGR1 BEST2 CDK9 MIR3960 PCYT2 NEU1 RN7SL211P NDUFB7
SH2D3C MYADML2 SNORD33 NEDD8-MDP1 GMPR2 NEDD8 SAPCD2 PDLIM7 DVL2 NELFB SLC25A19 PRPF19 H1-1 MIR3198-1 CLK2 CIITA TMEM131L SNORA21B RWDD2B KCNK4 VARS1 RTN4RL1 AURKAIP1 SNORD34 DAZAP1
AXIN1 DNAJB2 PHETA2 PRKCD CUEDC2 BAG6 APOM BAZ2A MIR6732 RXFP4 C1QTNF6 ZBTB45 RPS9 IGHM ANP32A ZC3H12A DBNDD2 PPIB SNORD35A LITATS1 TP53TG5 MIR3142HG SAMD1 MATN1 GPR42
MUS81 H1-10-AS1 GPR146 INAVA CXCR5 PHF23 GNG8 TRAF3 DDX39A MIR106B MIR4539 GLT1D1 MIR5787 SERTAD2 SMARCB1 IRF8 RN7SL121P ALDOA CHD2 MIR93 DOK3 CLEC17A ISG15 GDI2 SYVN1
HMGN4 MIR25 MIR4538 TNIP1 IL10RA TNFSF13 E2F4 NBEAL2 RNU6-487P SPATA32 RNU6-236P MIR4312 OST4 NAPRT TRDV3 MIR3155A CD22 CXCR4 MPIG6B PRRC2A IRF7 MIR6514 H1-10 ARHGDIA NRL
B3GNT9 DDA1 C6orf47-AS1 ZBTB7B MIR22HG VPS11 PTPRCAP CATSPERZ TMEM223 FLOT2 MIR3175 GGA3 IL27RA ATG101 WDR81 CSRNP1 TRIM69 GNAI2 MRPL43 ODAD1 TMEM132A MCFD2 HES4 H4C4 RNU6-497P
RN7SL337P MIR4537 RPS6KB2 LINC01970 TWNK MRPL34 NAGA RFC2 RN7SKP175 CCDC12 TFEB ESRRA ABHD8 USHBP1 LENEP ANKLE1 LINC02245 SEMA7A SAPCD1 EMP3 DCAF11 TMUB2 RPS6KB2-AS1 MRPS7 GABARAP
GNGT2 ABI3 SH3BP1 C6orf47 ZC3H3 ZSWIM4 MIR6748 LINC01841 H4C12 ZNF48 TMEM179B TNFRSF6B ALOX12 SPRY2 ASB16-AS1 NCF4 BEST4 FRMD8 DHX16 MIR6515 GTF2I ARHGAP4 UCKL1-AS1 RAD23A TMEM230
FURIN NPB IL21R-AS1 LPCAT1 CALR SLC34A1 NAA10 TUT1 SDF2L1 MIR22 MIR4659A CORO1B NAPSA MIR301B PRR14 MAD1L1 SRC SERPINB9P1 SPATA2L TGFB1 RNU7-160P PCBP1 LIN37 MIR130B NDUFA6-DT
SLC43A2 NDUFA6 CD82 PPP4C UBE2I MIR324 RAI1 BRMS1 ANKZF1 LYN ATG9A NLRP3 CISTR SLC2A4RG RNU6-563P RLN3 RNF44 H2BC5 SAPCD1-AS1 PPP1CA GBGT1 GAMT LPAR5 TMEM91 RNU6-23P
TBX6 P4HB PKM WDR6 AGBL5-IT1 RIN1 TPCN1 DRC10 RPL22 PIGT TRAF3IP3 SNORA38 MIR135A1 B4GAT1 CARNS1 SOX4 CYTH4 CALHM2 H2BC15 USP21 CDK4 H1-4 MAP3K6 ZBTB7A FBXL14
H2AC15 PPOX DLG4 SLC38A2 RPS27 HMOX1 TMEM268 TRBC2 CA11 H4C11 FARSA DHRS13 FPGS TMC4 PIM2 SCARF1 MRM2 MARCHF9 MIR425 NUDT1 MEF2B SEMA4C MIR4632 SPRED2 JARID2-AS1
ZFPM1 LY6G6D TNFRSF14 COPS6 NDUFAF3 CDHR2 USP16 EEF2K TLCD2 TBX10 MIR191 TLR9 LRRC14 GPR152 WDR18 RECQL4 ADAM8 ZNF787 CABP4 TRBJ2-7 HNRNPDL ENOPH1 PNKD TINF2 RN7SL842P
SNORD38A ALG12 TRBJ2-6 MLLT6 IL2RB RNY1P10 MIR548O DPAGT1 TRBJ2-5 ASCL1 NFATC4 TRBJ2-4 MRGBP RNU6-1149P MIR7850 TBC1D10C AAMP RNF207 AMDHD2 JARID2 RENBP TRBJ2-3 ALYREF GP1BA SERPINB1
TRBJ2-2P H2AC14 H2BC3 EML2 ACADVL IRF1 IRF2BP1 SNORD46 IGHJ6 POLD4 RNU5E-6P MIR6835 DLGAP1-AS1 LYST LINC02166 H2BC14 RIOX1 RPL18A VAMP1 CRELD2 TRBJ2-2 MIR146B TAF6L SNORD55 PMAIP1
TNFRSF14-AS1 KSR1 CYP27B1 MIR548S EML2-AS1 LINC01353 ELP5 NCF4-AS1 TRBJ2-1 PAH LY6G6E RNU5B-4P CSNK2B NOP58 PLEKHF1 WNT6 DSCAML1 TRABD2A RPS8 SMAD7 FARSA-AS1 DALRD3 ZCCHC2 ANAPC11 KCNH4
LAMB4 TAP1 ABT1 ADAMTSL4-AS1 MLLT11 MIR4734 HMGA1 SRP14-DT GGA1 MAILR HNRNPAB RNU7-45P H3C10 LRRC25 MIR590 HES7 EMILIN1 SLC25A45 DNAJC18 MIR4321 NCAPH2 PMVK SLC9A5 SNHG29 SRP14
CORO1A IGHJ5 PPP1R35 MCL1 IL12RB1 E2F1 ZNF584 YPEL3 ZBTB35 HYAL3 NAA80 HCRT PSMB8 DNAJB12 CTDNEP1 MAST3 RILP FTH1 GDPGP1 MAPK1IP1L PRX PCNA LMNA LINC02560 GADD45GIP1
GRIN3B H3C3 RN7SL600P PSMB9 RN7SL328P LINC00996 GPANK1 WDR54 PSMB8-AS1 MEX3A CDS2 FES WDR83OS RN7SL836P C2orf81 LMF2 EEF1AKMT3 MIR3142 ITGAL H2AC13 IGHJ4 SMIM29 MGME1 MIR4754 ISCU
DAD1 SNORA68 SNX5 CIB1 MAN2A2 RN7SL473P MIB2 SLC1A5 NR4A2 RPS5 CIAO3 BABAM1 AGBL5-AS1 GRK2 SLBP ADPRH H2BC13 LINC02289 B4GALT3 PDCD4
